RN7SL1 (Homo sapiens): relations recorded in curated interaction databases

RN7SL1 interacts with DDX20 (BioGRID) [PMID 23221635]; GEMIN2 (BioGRID) [PMID 23221635]; GEMIN4 (BioGRID) [PMID 23221635]; GEMIN5 (BioGRID) [PMID 23221635]; GEMIN6 (BioGRID) [PMID 23221635]; GEMIN7 (BioGRID) [PMID 23221635]; GEMIN8 (BioGRID) [PMID 23221635]; SMN1 (BioGRID) [PMID 23221635, 30165668]; SMN2 (BioGRID) [PMID 23221635, 30165668]; STRAP (BioGRID) [PMID 23221635].